GO term: catalytic activity, acting on RNA
Species: Pseudomonas aeruginosa PAO1
Database: Gene Ontology annotations
Description: Catalytic activity that acts to modify RNA.
Identifier: GO:0140098
Parent terms: is a catalytic activity, acting on a nucleic acid
Child terms with annotated genes: RNA helicase activity (7); RNA-3'-phosphate cyclase activity (1); RNA nuclease activity (23); RNA methyltransferase activity (30); RNA ligase activity (2); RNA strand annealing activity (2); DNA/RNA helicase activity (1); mRNA 5'-diphosphatase activity (1); RNA polymerase activity (8); RNA NAD-cap (NMN-forming) hydrolase activity (1); rRNA pseudouridine synthase activity (7); catalytic activity, acting on a tRNA (77); catalytic activity, acting on a rRNA (21)
Aspect: molecular function
Evidence codes: IEA electronic annotation

Genes annotated directly: enables, IEA (7):
PA3968, PA2043, truA, PA1110, rluA, PA3626, truB

Further genes annotated to more specific terms (141):
PA4939, PA2582, PA2795, gatB, ksgA, PA4627, proS, gcp, PA0354, trmD, PA5048, dbpA, PA1357, PA3466, rnhA, PA1643, PA0868, cca, PA1841, rnhB, rpoS, PA3817, ileS, rnt, rph,
tyrS1, PA3179, PA3606, trmU, gidA, glyS, selA, PA4672, tgt, PA3980, trmB, rtcA, PA3767, PA5071, PA4724, rpoD, PA1823, aspS, PA3950, pheS, rluD, PA2618, PA4583, glnS, cafA,
PA4617, PA4181, PA0428, PA3840, PA1164, miaA, rpoZ, trmA, PA5127, serS, argS, pheT, PA1839, hisS, fliA, PA3951, rsmG, dnaG, queA, gatC, PA3638, alaS, rpoC, PA5019, PA1424,
rluC, PA1045, valS, orn, PA1790, rnr, ftsJ, PA0733, PA3129, PA5346, fmt, rhl, thrS, gatA, PA4852, metG, PA3456, PA0054, rnpA, rlmD, PA0017, PA2840, PA5335, thiI, hemA,
PA2106, rnd, aat, PA3982, PA3580, cysS, PA5079, glyQ, lysS, leuS, PA0370, tyrS2, PA4422, rpoB, PA1575, rppH, PA4420, rpoA, PA3806, PA3614, rne, PA3297, gltX, PA3727, PA5471,
rnc, trpS, sbcB, PA4936, PA3388, PA1563, PA4004, PA3200, PA2301, PA2138, PA3048, pnp, PA0419, PA3680, PA4790, PA3866
